Disease: non-syndromic X-linked intellectual disability 1
Species: Drosophila melanogaster
Database: Alliance of Genome Resources disease annotations
Description: A non-syndromic X-linked intellectual disability characterized by moderate to severe intellectual disability in males and varying levels of intellectual disability in females that has material basis in hemizygous or heterozygous mutation in the IQSEC2 gene on chromosome Xp11.22.
Identifier: DOID:0112038
Synonyms: INTELLECTUAL DISABILITY, X-LINKED 1; MRX; MRX1; MRX18; MRX78; XLID1
Parent terms: is a non-syndromic X-linked intellectual disability; is a X-linked dominant disease
Evidence codes: IEA electronic annotation

Associated genes (2):
- siz (schizo): implicated via orthology, IEA based on IQSEC2 (Hsa)
- al (aristaless): implicated via orthology, IEA based on alr-1 (Cel)
